microRNA set: ARHGEF17
Species: Homo sapiens
Database: miEAA, miRTarBase mature

microRNAs (11):
hsa-miR-2276-3p, hsa-miR-361-3p, hsa-miR-4320, hsa-miR-452-3p, hsa-miR-4666a-5p, hsa-miR-4690-3p, hsa-miR-4708-3p, hsa-miR-4772-3p, hsa-miR-5685, hsa-miR-6834-3p, hsa-miR-7153-3p
